Compound: CHEMBL1443272
Species: Homo sapiens
Database: Probes & Drugs

Targets (4):
- AKR1C1 (aldo-keto reductase family 1 member C1): cellular pActivity 5.41
- FBXO3 (F-box protein 3): biochemical pActivity 4.75
- ALDH1A1 (aldehyde dehydrogenase 1 family member A1): biochemical pActivity 4.4
- AKR1C3 (aldo-keto reductase family 1 member C3): cellular pActivity 6.69
